microRNA set: mir-1662
Organism: Gallus gallus
Source: miEAA, miRBase Family precursor

microRNAs (1):
gga-mir-1662
